Organism: Canis lupus familiaris
Source: Gene Ontology annotations
Aspect: biological process
Evidence codes: IEA electronic annotation

Genes annotated directly (1):
- ATP13A2 (ATPase cation transporting 13A2): involved in, IEA

Further genes annotated to more specific terms (70):
A0A8I3N0G2 A0A8I3N7J8 A0A8I3NK50 A0A8I3NKE3 AMBRA1 AP4M1 ATG10 ATG101 ATG12 ATG13 ATG14 ATG16L1 ATG16L2 ATG2A ATG2B ATG3 ATG4A ATG4B ATG4C ATG4D ATG5 ATG7 ATG9A ATG9B ATP2A2
BECN1 BECN2 BNIP3 CLN3 DNAJC16 ELAPOR1 EMC6 GABARAP IFGGB2 IFGGC1 IRGQ LOC100684769 LOC119865231 LOC481472 LRBA MAP1LC3C NSFL1C PACS2 PIK3C3 RAB19 RAB1A RAB23 RAB33A RAB33B RB1CC1
RETREG2 RETREG3 RUFY4 SMURF1 STBD1 STX12 TCIRG1 TMEM41B TP53INP1 TP53INP2 TRIM32 UBQLN1 UBXN2B ULK1 ULK2 ULK3 VMP1 WDR45B WIPI1 WIPI2

GO term: autophagosome organization
A process that is carried out at the cellular level which results in the assembly, arrangement of constituent parts, or disassembly of an autophagosome.
Identifier: GO:1905037
Synonyms: autophagic vacuole organization
Parent terms: is a vacuole organization; part of macroautophagy
Child terms with annotated genes: autophagosome assembly (68); regulation of autophagosome size (3)
